# MP_ABNORMAL_ENDOLYMPH_PHYSIOLOGY

Organism: Mus musculus
Source: MSigDB 2026.2.Mm, Mammalian Phenotype Ontology

any alteration in the normal production (volume) or ionic homeostasis of the fluid contained within the membranous labyrinth of the inner ear; unlike perilymph, endolymph resembles intracellular fluid in composition and has a high concentration of potassium ion and a low concentration of sodium ion

Members (25):
Atp6v0a4, Atp6v1b1, Cachd1, Cldn11, Efnb2, Espn, Fbxo11, Fgfr1, Foxi1, Gjb6, Grid1, Hgf, Ildr1, Kcnj10, Kit, Pou1f1, Pou3f4, S1pr2, Scarb2, Slc12a6, Slc26a4, Slc4a11, Tyrp1, Usp53, Wfs1

Exact source: MP:0004885
